# PMC3196688-1755-8794-4-71-S3.DOC-0-development AT Up

Organism: Homo sapiens
Source: Enrichr library Rummagene signatures
Set type: gene sets mined from supplementary tables of open-access papers
Resource: https://rummagene.com/

Labelled up (142):
- NRP2 (neuropilin 2)
- TGFA (transforming growth factor alpha)
- CCL2 (C-C motif chemokine ligand 2)
- INHBA (inhibin subunit beta A)
- PDE4D (phosphodiesterase 4D)
- MAP2K3 (mitogen-activated protein kinase kinase 3)
- ATP2A2 (ATPase sarcoplasmic/endoplasmic reticulum Ca2+ transporting 2)
- NR3C1 (nuclear receptor subfamily 3 group C member 1)
- MMP8 (matrix metallopeptidase 8)
- TGIF1 (TGFB induced factor homeobox 1)
- CSF3 (colony stimulating factor 3)
- FGF2 (fibroblast growth factor 2)
- RHCG (Rh family C glycoprotein)
- POU3F1 (POU class 3 homeobox 1)
- RTTN (rotatin)
- IL10 (interleukin 10)
- OSM (oncostatin M)
- SAA2 (serum amyloid A2)
- TRAF1 (TNF receptor associated factor 1)
- SERPINB2 (serpin family B member 2)
- CXCL10 (C-X-C motif chemokine ligand 10)
- SAA1 (serum amyloid A1)
- OSMR (oncostatin M receptor)
- CXCL6 (C-X-C motif chemokine ligand 6)
- IL23A (interleukin 23 subunit alpha)
- CD38 (CD38 molecule)
- ANPEP (alanyl aminopeptidase, membrane)
- RGS16 (regulator of G protein signaling 16)
- GZMH (granzyme H)
- CRADD (CARD and death domain containing adaptor protein)
- SLC1A2 (solute carrier family 1 member 2)
- MSX2 (msh homeobox 2)
- EDN1 (endothelin 1)
- NRCAM (neuronal cell adhesion molecule)
- SOCS1 (suppressor of cytokine signaling 1)
- DNER (delta/notch like EGF repeat containing)
- IL15RA (interleukin 15 receptor subunit alpha)
- CXCL2 (C-X-C motif chemokine ligand 2)
- LCE3B (late cornified envelope 3B)
- SLC22A4 (solute carrier family 22 member 4)
- IL24 (interleukin 24)
- NRG1 (neuregulin 1)
- CLCF1 (cardiotrophin like cytokine factor 1)
- TNC (tenascin C)
- ABL1 (ABL proto-oncogene 1, non-receptor tyrosine kinase)
- SYN1 (synapsin I)
- CD44 (CD44 molecule (IN blood group))
- MMP3 (matrix metallopeptidase 3)
- TNFRSF1B (TNF receptor superfamily member 1B)
- RIPK2 (receptor interacting serine/threonine kinase 2)
- LCE3E (late cornified envelope 3E)
- SOX11 (SRY-box transcription factor 11)
- MCL1 (MCL1 apoptosis regulator, BCL2 family member)
- ANGPTL4 (angiopoietin like 4)
- ADORA2A (adenosine A2a receptor)
- NGF (nerve growth factor)
- BCL2A1 (BCL2 related protein A1)
- CCN4 (cellular communication network factor 4)
- LCE3D (late cornified envelope 3D)
- PAG1 (phosphoprotein membrane anchor with glycosphingolipid microdomains 1)
- TGM2 (transglutaminase 2)
- CSF2 (colony stimulating factor 2)
- RAC2 (Rac family small GTPase 2)
- CLCN1 (chloride voltage-gated channel 1)
- CXCL3 (C-X-C motif chemokine ligand 3)
- SERPINE1 (serpin family E member 1)
- NR4A3 (nuclear receptor subfamily 4 group A member 3)
- TRAF3IP2 (TRAF3 interacting protein 2)
- CD274 (CD274 molecule)
- IL1A (interleukin 1 alpha)
- ITGA2 (integrin subunit alpha 2)
- PIM2 (Pim-2 proto-oncogene, serine/threonine kinase)
- OR4Q3 (olfactory receptor family 4 subfamily Q member 3)
- SERPINA1 (serpin family A member 1)
- LAMC2 (laminin subunit gamma 2)
- SRGN (serglycin)
- RGS3 (regulator of G protein signaling 3)
- EREG (epiregulin)
- MAFF (MAF bZIP transcription factor F)
- CHGA (chromogranin A)
- LCE3C (late cornified envelope 3C)
- GCH1 (GTP cyclohydrolase 1)
- LAMB3 (laminin subunit beta 3)
- CCN1 (cellular communication network factor 1)
- CASP4 (caspase 4)
- PLAUR (plasminogen activator, urokinase receptor)
- NOD2 (nucleotide binding oligomerization domain containing 2)
- CD55 (CD55 molecule (Cromer blood group))
- IL19 (interleukin 19)
- PTGS2 (prostaglandin-endoperoxide synthase 2)
- HSD11B1 (hydroxysteroid 11-beta dehydrogenase 1)
- MMP1 (matrix metallopeptidase 1)
- SGMS1 (sphingomyelin synthase 1)
- IL1B (interleukin 1 beta)
- ATXN7 (ataxin 7)
- SLAMF7 (SLAM family member 7)
- ITGB8 (integrin subunit beta 8)
- CDKN1A (cyclin dependent kinase inhibitor 1A)
- CXCL1 (C-X-C motif chemokine ligand 1)
- PRRX1 (paired related homeobox 1)
- ARID5A (AT-rich interaction domain 5A)
- ZNF281 (zinc finger protein 281)
- TNFSF15 (TNF superfamily member 15)
- LCE3A (late cornified envelope 3A)
- ZIC2 (Zic family zinc finger 2)
- CASP5 (caspase 5)
- TBX3 (T-box transcription factor 3)
- CXCL5 (C-X-C motif chemokine ligand 5)
- HBEGF (heparin binding EGF like growth factor)
- NLRP3 (NLR family pyrin domain containing 3)
- WNT2 (Wnt family member 2)
- C8A (complement C8 alpha chain)
- CHST2 (carbohydrate sulfotransferase 2)
- PHLDA1 (pleckstrin homology like domain family A member 1)
- HCK (HCK proto-oncogene, Src family tyrosine kinase)
- NDP (norrin cystine knot growth factor NDP)
- CCL4 (C-C motif chemokine ligand 4)
- TDO2 (tryptophan 2,3-dioxygenase)
- AQP9 (aquaporin 9)
- CCL4L2 (C-C motif chemokine ligand 4 like 2)
- CA2 (carbonic anhydrase 2)
- TNFAIP2 (TNF alpha induced protein 2)
- NAMPT (nicotinamide phosphoribosyltransferase)
- BMP2 (bone morphogenetic protein 2)
- IL7R (interleukin 7 receptor)
- LIF (LIF interleukin 6 family cytokine)
- CLDN14 (claudin 14)
- SLAMF1 (signaling lymphocytic activation molecule family member 1)
- IER3 (immediate early response 3)
- FCRLA (Fc receptor like A)
- IL11 (interleukin 11)
- PTX3 (pentraxin 3)
- IL2RA (interleukin 2 receptor subunit alpha)
- GZMB (granzyme B)
- EBI3 (Epstein-Barr virus induced 3)
- RFX3 (regulatory factor X3)
- CCL4L1 (C-C motif chemokine ligand 4 like 1)
- SOCS3 (suppressor of cytokine signaling 3)
- WNT5A (Wnt family member 5A)
- CX3CL1 (C-X3-C motif chemokine ligand 1)
- POU2F2 (POU class 2 homeobox 2)
- EVA1A (eva-1 homolog A, regulator of programmed cell death)

Study: PMC3196688
